actin cortical patch localization
Candidozyma auris, Gene Ontology annotations

Any process in which actin cortical patches are transported to, or maintained in, a specific location. An actin cortical patch is a discrete actin-containing structure found just beneath the plasma membrane in fungal cells.

Identifier: GO:0051666
Synonyms: actin cortical patch localisation; establishment and maintenance of actin cortical patch localization
Parent terms: is a cellular localization
Aspect: biological process
Evidence codes: IEA electronic annotation

Genes annotated directly (3):
- B9J08_001432: acts upstream of or within, IEA
- B9J08_003947: acts upstream of or within, IEA
- B9J08_004674: acts upstream of or within, IEA
